Transcription factor: Nfic (nuclear factor I/C)
Species: Mus musculus
Database: TFLink, small- and large-scale evidence

Targets (67):
- Ada (adenosine deaminase)
- Afp (alpha fetoprotein)
- Akr1b7 (aldo-keto reductase family 1, member B7)
- Alb (albumin)
- Apoa1 (apolipoprotein A-I)
- Apoc3 (apolipoprotein C-III)
- B4galt1 (UDP-Gal:betaGlcNAc beta 1,4- galactosyltransferase, polypeptide 1)
- Ccl2 (C-C motif chemokine ligand 2)
- Cirsr (corepressor of RBPJ and splicing regulator)
- Clu (clusterin)
- Col1a1 (collagen, type I, alpha 1)
- Col1a2 (collagen, type I, alpha 2)
- Col2a1 (collagen, type II, alpha 1)
- Crygc (crystallin, gamma C)
- Csf1 (colony stimulating factor 1 (macrophage))
- Cyp1a1 (cytochrome P450, family 1, subfamily a, polypeptide 1)
- Dspp (dentin sialophosphoprotein)
- F7 (coagulation factor VII)
- Fam89b (family with sequence similarity 89, member B)
- Fcgrt (Fc fragment of IgG receptor and transporter)
- Fos (Fos proto-oncogene, AP-1 transcription factor subunit)
- Gabra6 (gamma-aminobutyric acid type A receptor subunit alpha 6)
- Gfap (glial fibrillary acidic protein)
- Glis3 (GLIS family zinc finger 3)
- Gpam (glycerol-3-phosphate acyltransferase, mitochondrial)
- Hbb-b1 (hemoglobin, beta adult major chain)
- Hgf (hepatocyte growth factor)
- Hmga2 (high mobility group AT-hook 2)
- Htr3a (5-hydroxytryptamine (serotonin) receptor 3A)
- Ifngr2 (interferon gamma receptor 2)
- Igfbp5 (insulin-like growth factor binding protein 5)
- Il5 (interleukin 5)
- Itih2 (inter-alpha trypsin inhibitor, heavy chain 2)
- Klf4 (Kruppel-like transcription factor 4 (gut))
- Lcn8 (lipocalin 8)
- Ldhc (lactate dehydrogenase C)
- Lims1 (LIM and senescent cell antigen-like domains 1)
- Mapk3 (mitogen-activated protein kinase 3)
- Mbp (myelin basic protein)
- Mdh1 (malate dehydrogenase 1, NAD (soluble))
- Mdh2 (malate dehydrogenase 2, NAD (mitochondrial))
- Mt1 (metallothionein 1)
- Mt3 (metallothionein 3)
- Myog (myogenin)
- Ncam1 (neural cell adhesion molecule 1)
- Nefm (neurofilament, medium polypeptide)
- Nr1h3 (nuclear receptor subfamily 1, group H, member 3)
- Omp (olfactory marker protein)
- Pah (phenylalanine hydroxylase)
- Pdgfa (platelet derived growth factor, alpha)
- Pdgfra (platelet derived growth factor receptor, alpha polypeptide)
- Pepf (pepsinogen F)
- Pkd2 (polycystin 2, transient receptor potential cation channel)
- Plat (plasminogen activator, tissue)
- Pomc (pro-opiomelanocortin-alpha)
- Prg2 (proteoglycan 2, bone marrow)
- Prl3d1 (prolactin family 3, subfamily d, member 1)
- Rho (rhodopsin)
- Runx2 (runt related transcription factor 2)
- Sftpb (surfactant associated protein B)
- Sgca (sarcoglycan, alpha (dystrophin-associated glycoprotein))
- Skic2 (SKI2 subunit of superkiller complex)
- Slc2a4 (solute carrier family 2 (facilitated glucose transporter), member 4)
- Slc2a8 (solute carrier family 2, (facilitated glucose transporter), member 8)
- Sod2 (superoxide dismutase 2, mitochondrial)
- Srsf2 (serine and arginine-rich splicing factor 2)
- Tnc (tenascin C)
